Compound: JW74
Species: Homo sapiens
Database: Probes & Drugs

Targets (10):
- AXIN2 (axin 2): cellular pActivity 6.25
- CYP2C9 (cytochrome P450 family 2 subfamily C member 9): biochemical pActivity 6.0
- CYP2D6 (cytochrome P450 family 2 subfamily D member 6 (gene/pseudogene)): biochemical pActivity 5.92
- CYP3A4 (cytochrome P450 family 3 subfamily A member 4): biochemical pActivity 5.77
- FTL (ferritin light chain): biochemical pActivity 4.6
- NR5A1 (nuclear receptor subfamily 5 group A member 1): cellular pActivity 6.1
- SULT2A1 (sulfotransferase family 2A member 1): biochemical pActivity 7.3
- TNKS (tankyrase): biochemical pActivity 5.59
- TNKS2 (tankyrase 2): biochemical pActivity 6.19
- WNT3A (Wnt family member 3A): cellular pActivity 6.26
